Gene list: TG(22:0/18:3(6Z,9Z,12Z)/20:4(5Z,8Z,11Z,14Z))
Species: Homo sapiens
Database: Harmonizome dataset HMDB Metabolites of Enzymes
Link: http://www.hmdb.ca/metabolites/HMDB46670
Set type: metabolite
Association: protein-metabolite associations by manual literature curation
Measurement: association by literature curation

Genes (34):
- APOA1 (apolipoprotein A1)
- APOA4 (apolipoprotein A4)
- APOA5 (apolipoprotein A5)
- APOB (apolipoprotein B)
- APOC3 (apolipoprotein C3)
- APOE (apolipoprotein E)
- CD36 (CD36 molecule (CD36 blood group))
- CEL (carboxyl ester lipase)
- CES1 (carboxylesterase 1)
- CETP (cholesteryl ester transfer protein)
- CPT1A (carnitine palmitoyltransferase 1A)
- CPT1B (carnitine palmitoyltransferase 1B)
- CPT2 (carnitine palmitoyltransferase 2)
- DGAT1 (diacylglycerol O-acyltransferase 1)
- DGAT2 (diacylglycerol O-acyltransferase 2)
- LIPA (lipase A, lysosomal acid type)
- LIPC (lipase C, hepatic type)
- LIPE (lipase E, hormone sensitive type)
- LIPF (lipase F, gastric type)
- LIPG (lipase G, endothelial type)
- LPL (lipoprotein lipase)
- MGLL (monoglyceride lipase)
- MOGAT1 (monoacylglycerol O-acyltransferase 1)
- MOGAT2 (monoacylglycerol O-acyltransferase 2)
- MOGAT3 (monoacylglycerol O-acyltransferase 3)
- MTTP (microsomal triglyceride transfer protein)
- P4HB (prolyl 4-hydroxylase subunit beta)
- PLB1 (phospholipase B1)
- PNLIP (pancreatic lipase)
- PNLIPRP1 (pancreatic lipase related protein 1)
- PNLIPRP2 (pancreatic lipase related protein 2 (gene/pseudogene))
- PNPLA3 (patatin like domain 3, 1-acylglycerol-3-phosphate O-acyltransferase)
- PNPLA4 (patatin like domain 4, phospholipase and triacylglycerol lipase)
- SLC27A1 (solute carrier family 27 member 1)
